# translation activator activity (GO:0008494)

Organism: Mus musculus
Source: miEAA, GO Annotations indirect mature

microRNAs (25):
mmu-miR-106b-5p, mmu-miR-20b-5p, mmu-miR-3474, mmu-miR-350-3p, mmu-miR-329-3p, mmu-miR-466f-3p, mmu-miR-466m-3p, mmu-miR-574-3p, mmu-miR-106a-5p, mmu-miR-20a-5p, mmu-miR-17-5p, mmu-miR-532-3p, mmu-miR-34b-5p, mmu-miR-466q, mmu-miR-344e-3p, mmu-miR-412-5p, mmu-miR-9-5p, mmu-miR-93-5p, mmu-miR-466i-3p, mmu-miR-466o-3p, mmu-miR-410-3p, mmu-miR-362-3p, mmu-miR-342-3p, mmu-miR-344d-3p, mmu-miR-1894-5p
